# CDP biosynthetic process

Organism: Schizosaccharomyces pombe
Source: Gene Ontology annotations
Aspect: biological process
Evidence codes: IBA biological aspect of ancestor

The chemical reactions and pathways resulting in the formation of CDP, cytidine (5'-)diphosphate.

Genes annotated directly (1):
- ura6 (uridylate kinase): involved in, IBA

Identifier: GO:0046705
Synonyms: CDP anabolism; CDP biosynthesis; CDP formation; CDP synthesis
Parent terms: is a pyrimidine ribonucleoside diphosphate biosynthetic process; is a pyrimidine ribonucleotide biosynthetic process; is a CDP metabolic process
